# NON RARE IN EUROPE: Obesity due to MC3R deficiency ORPHA:217031

Organism: Homo sapiens
Source: Enrichr library Orphanet Augmented 2021
Set type: genes associated with a disease
Resource: http://www.orphadata.org/

Genes (101):
- ABCD1P5 (ATP binding cassette subfamily D member 1 pseudogene 5)
- AL031601
- CYP11B2 (cytochrome P450 family 11 subfamily B member 2)
- DUX4L21 (double homeobox 4 like 21 (pseudogene))
- FAM231C
- FAM47B (family with sequence similarity 47 member B)
- FAM90A9 (family with sequence similarity 90 member A9)
- GRXCR1 (glutaredoxin and cysteine rich domain containing 1)
- KCNK18 (potassium two pore domain channel subfamily K member 18)
- KRT126P (keratin 126, pseudogene)
- MC3R (melanocortin 3 receptor)
- MOS (MOS proto-oncogene, serine/threonine kinase)
- NUP210P1 (nucleoporin 210 pseudogene 1)
- OR10A7 (olfactory receptor family 10 subfamily A member 7)
- OR10C1 (olfactory receptor family 10 subfamily C member 1)
- OR10H2 (olfactory receptor family 10 subfamily H member 2)
- OR10H3 (olfactory receptor family 10 subfamily H member 3)
- OR10H4 (olfactory receptor family 10 subfamily H member 4)
- OR10H5 (olfactory receptor family 10 subfamily H member 5)
- OR10J1 (olfactory receptor family 10 subfamily J member 1)
- OR10J3 (olfactory receptor family 10 subfamily J member 3 (gene/pseudogene))
- OR10K1 (olfactory receptor family 10 subfamily K member 1)
- OR11G2 (olfactory receptor family 11 subfamily G member 2)
- OR11H1 (olfactory receptor family 11 subfamily H member 1)
- OR11H2 (olfactory receptor family 11 subfamily H member 2)
- OR13C4 (olfactory receptor family 13 subfamily C member 4)
- OR13C9 (olfactory receptor family 13 subfamily C member 9)
- OR13F1 (olfactory receptor family 13 subfamily F member 1)
- OR14J1 (olfactory receptor family 14 subfamily J member 1)
- OR1D2 (olfactory receptor family 1 subfamily D member 2)
- OR1D3P (olfactory receptor family 1 subfamily D member 3 pseudogene)
- OR1I1 (olfactory receptor family 1 subfamily I member 1)
- OR1S2 (olfactory receptor family 1 subfamily S member 2)
- OR2A15P (olfactory receptor family 2 subfamily A member 15 pseudogene)
- OR2AJ1 (olfactory receptor family 2 subfamily AJ member 1)
- OR2F2 (olfactory receptor family 2 subfamily F member 2)
- OR2G2 (olfactory receptor family 2 subfamily G member 2)
- OR2G3 (olfactory receptor family 2 subfamily G member 3)
- OR2J1 (olfactory receptor family 2 subfamily J member 1)
- OR2J2 (olfactory receptor family 2 subfamily J member 2)
- OR2J4P (olfactory receptor family 2 subfamily J member 4 pseudogene)
- OR2M1P (olfactory receptor family 2 subfamily M member 1 pseudogene)
- OR2M2 (olfactory receptor family 2 subfamily M member 2)
- OR2M3 (olfactory receptor family 2 subfamily M member 3)
- OR2M5 (olfactory receptor family 2 subfamily M member 5)
- OR2M7 (olfactory receptor family 2 subfamily M member 7)
- OR2T12 (olfactory receptor family 2 subfamily T member 12)
- OR2T4 (olfactory receptor family 2 subfamily T member 4)
- OR2T7 (olfactory receptor family 2 subfamily T member 7 (gene/pseudogene))
- OR2U1P (olfactory receptor family 2 subfamily U member 1 pseudogene)
- OR2U2P (olfactory receptor family 2 subfamily U member 2 pseudogene)
- OR2V2 (olfactory receptor family 2 subfamily V member 2)
- OR2W5 (olfactory receptor family 2 subfamily W member 5 (gene/pseudogene))
- OR2Y1 (olfactory receptor family 2 subfamily Y member 1)
- OR2Z1 (olfactory receptor family 2 subfamily Z member 1)
- OR3A4P (olfactory receptor family 3 subfamily A member 4 pseudogene)
- OR4C5 (olfactory receptor family 4 subfamily C member 5)
- OR4D10 (olfactory receptor family 4 subfamily D member 10)
- OR4D11 (olfactory receptor family 4 subfamily D member 11)
- OR4D2 (olfactory receptor family 4 subfamily D member 2)
- OR4D6 (olfactory receptor family 4 subfamily D member 6)
- OR4D9 (olfactory receptor family 4 subfamily D member 9)
- OR4K15 (olfactory receptor family 4 subfamily K member 15)
- OR4K5 (olfactory receptor family 4 subfamily K member 5)
- OR4M1 (olfactory receptor family 4 subfamily M member 1)
- OR51A4 (olfactory receptor family 51 subfamily A member 4)
- OR51F5P (olfactory receptor family 51 subfamily F member 5 pseudogene)
- OR51G1 (olfactory receptor family 51 subfamily G member 1)
- OR51L1 (olfactory receptor family 51 subfamily L member 1)
- OR56A4 (olfactory receptor family 56 subfamily A member 4)
- OR6C3 (olfactory receptor family 6 subfamily C member 3)
- OR6K2 (olfactory receptor family 6 subfamily K member 2)
- OR7A1P (olfactory receptor family 7 subfamily A member 1 pseudogene)
- OR7C2 (olfactory receptor family 7 subfamily C member 2)
- OR7D4 (olfactory receptor family 7 subfamily D member 4)
- OR7G2 (olfactory receptor family 7 subfamily G member 2)
- OR7G3 (olfactory receptor family 7 subfamily G member 3)
- OR8H2 (olfactory receptor family 8 subfamily H member 2)
- OR8U3 (olfactory receptor family 8 subfamily U member 3)
- OR9Q2 (olfactory receptor family 9 subfamily Q member 2)
- POM121L13P (POM121 transmembrane nucleoporin like 13, pseudogene)
- POM121L3P (POM121 transmembrane nucleoporin like 3, pseudogene)
- PRAMEF27 (PRAME family member 27)
- PRR20A (proline rich 20A)
- PRR20B (proline rich 20B)
- PRR20D (proline rich 20D)
- PRR20E (proline rich 20E)
- PRR21 (proline rich 21)
- REXO1L8P (REXO1 like 8, pseudogene)
- SERPINA13P (serpin family A member 13, pseudogene)
- SLC9B1P2 (solute carrier family 9 member B1 pseudogene 2)
- SUN5 (Sad1 and UNC84 domain containing 5)
- TAAR8 (trace amine associated receptor 8)
- TAAR9 (trace amine associated receptor 9)
- TBC1D3P3 (TBC1 domain family member 3 pseudogene 3)
- TRIM64C (tripartite motif containing 64C)
- TRIM64DP (tripartite motif containing 64D, pseudogene)
- TUBB8P5 (tubulin beta 8 class VIII pseudogene 5)
- UBTFL2 (UBTF like 2 (pseudogene))
- ZNF646P1 (zinc finger protein 646 pseudogene 1)
- ZNF971P (zinc finger protein 971, pseudogene)
